# frontotemporal dementia and/or amyotrophic lateral sclerosis 2

Organism: Xenopus laevis
Source: Alliance of Genome Resources disease annotations
Evidence codes: IEA electronic annotation

An amyotrophic lateral sclerosis that has material basis in mutation in the CHCHD10 gene on chromosome 22. It is characterized by adult onset of either frontotemporal dementia and/or amyotrophic lateral sclerosis.

Associated genes (1):
- chchd10.L (coiled-coil-helix-coiled-coil-helix domain containing 10 L homeolog): implicated via orthology, IEA based on CHCHD10 (Hsa)

Identifier: DOID:0060214
Synonyms: FTDALS2
Parent terms: is a Frontotemporal Dementia and/or Amyotrophic Lateral Sclerosis
